Organism: Mus musculus
Source: miEAA, GO Annotations indirect mature

microRNAs (11):
mmu-miR-10a-5p, mmu-miR-10b-5p, mmu-miR-1946a, mmu-miR-290a-5p, mmu-miR-292a-5p, mmu-miR-3082-5p, mmu-miR-3102-5p, mmu-miR-323-5p, mmu-miR-339-5p, mmu-miR-692, mmu-miR-706

microRNA set: oxidoreductase activity, acting on metal ions (GO:0016722)
